Organism: Homo sapiens
Source: Harmonizome dataset GO Molecular Function Annotations 2023
Set type: molecular function
Association: gene-molecular function associations from curated gene annotations
Measurement: association by literature curation

Genes (10):
CSNK1D DYRK1A GSK3B PIK3CB PIK3CG PINK1 PRKCD PRKG2 SIK2 TTBK1

Gene set: protein serine kinase activity
Link: http://amigo.geneontology.org/amigo/term/GO:0106310
